GO term: Atg8 activating enzyme activity
Species: Drosophila melanogaster
Database: Gene Ontology annotations
Description: Catalysis of the activation of the small ubiquitin-related modifier APG8, through the formation of an ATP-dependent high-energy thiolester bond.
Identifier: GO:0019779
Synonyms: APG7
Parent terms: is a ubiquitin-like modifier activating enzyme activity
Aspect: molecular function
Evidence codes: IBA biological aspect of ancestor; IDA direct assay; ISS sequence or structural similarity

Genes annotated directly (1):
- Atg7 (Autophagy-related 7): enables, IDA PMID:23873149; ISS; IBA
